Organism: Homo sapiens
Source: Harmonizome dataset COMPARTMENTS Text-mining Protein Localization Evidence Scores
Set type: cellular component
Association: protein-cellular component associations from automated text-mining of biomedical literature
Measurement: association by text-mining

Genes (86):
TINF2, TERF1, POT1, CTC1, TERF2, TERT, NOP10, ATM, DKC1, NHP2, ACD, TNKS, MRE11, EXO1, USB1, RTEL1, RAD50, TP53BP1, C9orf78, XRCC6, ZNF827, MTRF1, ATR, H2AX, ZSCAN4,
PINX1, CGGBP1, TERF2IP, TRIP6, STAG1, SLX4, CHEK1, HMBOX1, RECQL4, RLIM, NBN, GNL3, LPP, ZC3H12D, SMG6, GNL3L, USP22, DDX39A, LRWD1, STN1, LIG4, TP53, FRMD6, PRKDC, TNKS2,
TPSG1, SMN1, IGH, RAD54B, COPS2, MRI1, PRKN, BOLL, SIAH2, SMG1, SNW1, RECQL, SMN2, WRN, HNRNPA1, BRIP1, RNF168, USP7, TFR2, PIF1, UBR5, CPSF3, MCM6, TIMELESS, SIAH1,
BRCA1, UPF1, MYB, TPP1, RAD17, ATRIP, SUN1, PARP1, DNA2, RPA2, CDK1

Set: telomere cap complex
A complex of DNA and protein located at the end of a linear chromosome that protects and stabilizes a linear chromosome. (Gene Ontology, GO_0000782)
